microRNA: hsa-miR-217
Species: Mus musculus
Database: miRecords validated targets

Validated targets (1):
- Pten (phosphatase and tensin homolog): PMID 19543271
